Organism: Saccharomyces cerevisiae S288C
Source: Gene Ontology annotations
Aspect: biological process
Evidence codes: IMP mutant phenotype

Genes annotated directly (1):
- SEC28 (coatomer subunit epsilon): involved in, IMP PMID:9463377

Further genes annotated to more specific terms (8):
PEF1, SED4, SAR1, SEC23, GCS1, GLO3, SEC16, SEC12

GO term: vesicle coat assembly
A protein coat is added to the vesicle to form the proper shape of the vesicle and to target the vesicle for transport to its destination.
Identifier: GO:0006901
Synonyms: vesicle coating
Parent terms: is a vesicle organization; part of vesicle budding from membrane
Child terms with annotated genes: Golgi transport vesicle coating (2); COPII vesicle coat assembly (6)
